Organism: Escherichia coli K-12
Source: Gene Ontology annotations
Aspect: molecular function
Evidence codes: NAS non-traceable author statement

Complexes and other annotated entities (1):
- Molybdate ABC transporter complex: enables, NAS PMID:21784948

GO term: ABC-type tungstate transporter activity
Enables the transfer of a solute or solutes from one side of a membrane to the other according to the reaction: ATP + H2O + tungstate(in) = ADP + phosphate + tungstate(out).
Identifier: GO:1901238
Parent terms: is a ABC-type transporter activity
